Non-syndromic bicoronal craniosynostosis
Homo sapiens, Orphanet rare diseases and associated genes

A form of nonsyndromic craniosynostosis consisting of premature fusion of both coronal sutures leading to skull deformity with a broad flat forehead and palpable coronal ridges.

Identifier: ORPHA:35099
Parent terms: is a Non-syndromic multisutural craniosynostosis; is a Rare syndromic intellectual disability without multiple congenital anomalies/dysmorphic syndrome; is a Craniostenosis with strabismus

Associated genes (4):
- FGFR3 (fibroblast growth factor receptor 3): disease-causing germline mutation(s), PMID:10914960
- TCF12 (transcription factor 12): disease-causing germline mutation(s) (loss of function), PMID:23354436
- TWIST1 (twist family bHLH transcription factor 1): disease-causing germline mutation(s), PMID:17343269
- ZIC1 (Zic family zinc finger 1): disease-causing germline mutation(s) (gain of function), PMID:26340333
